GO term: radial glia guided migration of cerebellar granule cell
Species: Mus musculus
Database: Gene Ontology annotations
Description: The inward migration of postmitotic granule cells along a radial glial cell from the external granule layer to the internal granule cell layer.
Identifier: GO:0021933
Parent terms: is a hindbrain radial glia guided cell migration
Aspect: biological process
Evidence codes: IBA biological aspect of ancestor; IMP mutant phenotype

Genes annotated directly (2):
- Cend1 (cell cycle exit and neuronal differentiation 1): acts upstream of or within, IMP PMID:20153830 | involved in, IBA
- Ulk1 (unc-51 like kinase 1): acts upstream of or within, IMP (occurs in cerebellum; results in movement of granule cell) PMID:10624947
